Organism: Homo sapiens
Source: Enrichr library BioPlanet 2019
Set type: genes taking part in a curated pathway
Resource: https://tripod.nih.gov/bioplanet/

Genes (70):
- AGRN (agrin)
- ARTN (artemin)
- CACNA1C (calcium voltage-gated channel subunit alpha1 C)
- CACNA1D (calcium voltage-gated channel subunit alpha1 D)
- CACNA1F (calcium voltage-gated channel subunit alpha1 F)
- CACNA1G (calcium voltage-gated channel subunit alpha1 G)
- CACNA1H (calcium voltage-gated channel subunit alpha1 H)
- CACNA1I (calcium voltage-gated channel subunit alpha1 I)
- CACNA1S (calcium voltage-gated channel subunit alpha1 S)
- CACNB1 (calcium voltage-gated channel auxiliary subunit beta 1)
- CACNB2 (calcium voltage-gated channel auxiliary subunit beta 2)
- CACNB3 (calcium voltage-gated channel auxiliary subunit beta 3)
- CACNB4 (calcium voltage-gated channel auxiliary subunit beta 4)
- CDK1 (cyclin dependent kinase 1)
- CNTN2 (contactin 2)
- COL1A1 (collagen type I alpha 1 chain)
- COL1A2 (collagen type I alpha 2 chain)
- COL2A1 (collagen type II alpha 1 chain)
- COL3A1 (collagen type III alpha 1 chain)
- COL4A1 (collagen type IV alpha 1 chain)
- COL4A2 (collagen type IV alpha 2 chain)
- COL4A3 (collagen type IV alpha 3 chain)
- COL4A4 (collagen type IV alpha 4 chain)
- COL4A5 (collagen type IV alpha 5 chain)
- COL5A1 (collagen type V alpha 1 chain)
- COL5A2 (collagen type V alpha 2 chain)
- COL6A1 (collagen type VI alpha 1 chain)
- COL6A2 (collagen type VI alpha 2 chain)
- COL6A3 (collagen type VI alpha 3 chain)
- COL6A5 (collagen type VI alpha 5 chain)
- COL6A6 (collagen type VI alpha 6 chain)
- COL9A1 (collagen type IX alpha 1 chain)
- COL9A2 (collagen type IX alpha 2 chain)
- COL9A3 (collagen type IX alpha 3 chain)
- CREB1 (cAMP responsive element binding protein 1)
- FGFR1 (fibroblast growth factor receptor 1)
- FYN (FYN proto-oncogene, Src family tyrosine kinase)
- GDNF (glial cell derived neurotrophic factor)
- GFRA1 (GDNF family receptor alpha 1)
- GFRA2 (GDNF family receptor alpha 2)
- GFRA4 (GDNF family receptor alpha 4)
- GRB2 (growth factor receptor bound protein 2)
- HRAS (HRas proto-oncogene, GTPase)
- KRAS (KRas proto-oncogene, GTPase)
- MAP2K1 (mitogen-activated protein kinase kinase 1)
- MAP2K2 (mitogen-activated protein kinase kinase 2)
- MAPK1 (mitogen-activated protein kinase 1)
- MAPK3 (mitogen-activated protein kinase 3)
- NCAM1 (neural cell adhesion molecule 1)
- NCAN (neurocan)
- NRAS (NRAS proto-oncogene, GTPase)
- NRTN (neurturin)
- PRNP (prion protein (Kanno blood group))
- PSPN (persephin)
- PTK2 (protein tyrosine kinase 2)
- PTPRA (protein tyrosine phosphatase receptor type A)
- RAF1 (Raf-1 proto-oncogene, serine/threonine kinase)
- RPS6KA5 (ribosomal protein S6 kinase A5)
- SOS1 (SOS Ras/Rac guanine nucleotide exchange factor 1)
- SPTA1 (spectrin alpha, erythrocytic 1)
- SPTAN1 (spectrin alpha, non-erythrocytic 1)
- SPTB (spectrin beta, erythrocytic)
- SPTBN1 (spectrin beta, non-erythrocytic 1)
- SPTBN2 (spectrin beta, non-erythrocytic 2)
- SPTBN4 (spectrin beta, non-erythrocytic 4)
- SPTBN5 (spectrin beta, non-erythrocytic 5)
- SRC (SRC proto-oncogene, non-receptor tyrosine kinase)
- ST8SIA2 (ST8 alpha-N-acetyl-neuraminide alpha-2,8-sialyltransferase 2)
- ST8SIA4 (ST8 alpha-N-acetyl-neuraminide alpha-2,8-sialyltransferase 4)
- YWHAB (tyrosine 3-monooxygenase/tryptophan 5-monooxygenase activation protein beta)

Set: NCAM signaling for neurite out-growth
